# gastroenteritis

Organism: Mus musculus
Source: Alliance of Genome Resources disease annotations
Further genes annotated only to more specific terms: 309
Evidence codes: IEA electronic annotation

A gastrointestinal system infectious disease that involves inflammation of the lining of the stomach and small and large intestines, which is caused by viruses, bacteria, or parasites. Chemicals and drugs also cause gastroenteritis. The symptoms include diarrhea, loss of appetite, nausea, vomiting, cramps, and discomfort in the abdomen.

Associated genes (2):
- Lalba (lactalbumin, alpha): marker via orthology, IEA based on LALBA (Hsa)
- Tgfa (transforming growth factor alpha): implicated via orthology, IEA based on TGFA (Hsa)

Identifier: DOID:2326
Synonyms: gastroenteritides; infectious colitis, enteritis and gastroenteritis
Parent terms: is a gastrointestinal system disease; is a Inflammation
Child terms with annotated genes: inflammatory bowel disease (271); mucositis (9); gastritis (30); eosinophilic gastroenteritis (2); diverticulitis (3); appendicitis (2); Enterocolitis (28); Enteritis (10)
